Lymphopenia
Homo sapiens, Enrichr library GeDiPNet 2023

Set type: genes associated with a disease
Resource: http://gedipnet.bicnirrh.res.in/

Genes (78):
ADAMTS3, AK2, ATG5, ATG7, ATM, BCL11B, C1QA, C1R, CCBE1, CD19, CD3D, CD81, CDCA7, CHD7, CORO1A, CR2, CTLA4, CTPS1, CXCR4, DNMT3B, DOCK2, ELANE, EXTL3, FAT4, G6PC3,
GATA2, GFI1, HELLS, HOXD13, ICOS, IL1B, IL7, IRAK1, LIG4, MS4A1, MSN, MTHFD1, MYH7, MYOC, MYOCOS, NFKB1, NFKB2, NUP98, PGM3, PIK3R1, PNP, PRKCD, PSMB4, PSMB9, RAC2,
RMRP, SAMD9, SEMA3E, SGPL1, SKIC2, SKIC3, SMARCAL1, SPP1, SRP54, STAT1, STAT4, STK4, TCIRG1, TCN2, TERC, TERT, TFR2, TINF2, TNFRSF13B, TNFRSF13C, TNFSF12, TPP2, TRNT1, UNC119, WAS,
WIPF1, XRCC4, ZBTB24
